Organism: Homo sapiens
Source: miEAA, NPInter mature

microRNAs (127):
hsa-miR-579-3p, hsa-miR-379-3p, hsa-miR-378c, hsa-miR-1269a, hsa-miR-633, hsa-miR-551b-3p, hsa-miR-103a-2-5p, hsa-miR-522-3p, hsa-miR-431-5p, hsa-miR-613, hsa-miR-15b-3p, hsa-miR-499a-3p, hsa-miR-107, hsa-miR-302a-3p, hsa-miR-224-3p, hsa-miR-373-3p, hsa-miR-320e, hsa-miR-514b-3p, hsa-miR-577, hsa-miR-1252-5p, hsa-miR-1238-3p, hsa-miR-6893-3p, hsa-miR-187-3p, hsa-miR-770-5p, hsa-miR-101-3p,
hsa-miR-223-3p, hsa-miR-371a-3p, hsa-miR-144-3p, hsa-miR-421, hsa-miR-668-3p, hsa-miR-2355-5p, hsa-miR-338-3p, hsa-miR-513c-5p, hsa-miR-128-3p, hsa-miR-183-3p, hsa-miR-3666, hsa-miR-2277-3p, hsa-miR-568, hsa-miR-589-3p, hsa-miR-130b-3p, hsa-miR-888-3p, hsa-miR-578, hsa-miR-516a-3p, hsa-miR-576-3p, hsa-miR-548c-3p, hsa-miR-377-3p, hsa-miR-323b-3p, hsa-miR-4275, hsa-miR-1197, hsa-miR-125b-1-3p,
hsa-miR-3125, hsa-miR-498-5p, hsa-miR-454-3p, hsa-miR-4305, hsa-miR-641, hsa-miR-744-3p, hsa-miR-147b-3p, hsa-miR-3133, hsa-miR-1-3p, hsa-miR-206, hsa-miR-412-3p, hsa-miR-616-3p, hsa-miR-510-5p, hsa-miR-1324, hsa-miR-1179, hsa-miR-655-3p, hsa-miR-370-3p, hsa-miR-422a, hsa-miR-378a-3p, hsa-miR-9-3p, hsa-miR-301b-3p, hsa-miR-378b, hsa-miR-24-2-5p, hsa-miR-136-3p, hsa-miR-411-3p,
hsa-miR-323a-3p, hsa-miR-563, hsa-miR-653-5p, hsa-miR-148b-3p, hsa-miR-152-3p, hsa-miR-148a-3p, hsa-miR-4295, hsa-miR-3120-3p, hsa-miR-139-3p, hsa-miR-708-3p, hsa-miR-130a-3p, hsa-miR-548x-3p, hsa-miR-328-3p, hsa-miR-3123, hsa-miR-301a-3p, hsa-miR-19a-3p, hsa-miR-516b-3p, hsa-miR-19b-1-5p, hsa-miR-600, hsa-miR-4326, hsa-miR-874-3p, hsa-miR-17-3p, hsa-miR-605-5p, hsa-miR-3163, hsa-miR-665,
hsa-miR-3115, hsa-miR-212-5p, hsa-miR-495-3p, hsa-miR-186-3p, hsa-miR-4286, hsa-miR-7-2-3p, hsa-miR-219a-2-3p, hsa-miR-587, hsa-miR-548d-3p, hsa-miR-494-3p, hsa-miR-582-3p, hsa-miR-4301, hsa-miR-526b-3p, hsa-miR-34a-3p, hsa-miR-3143, hsa-miR-532-3p, hsa-miR-335-3p, hsa-miR-545-3p, hsa-miR-4280, hsa-miR-149-3p, hsa-miR-380-3p, hsa-miR-145-3p, hsa-miR-3139, hsa-miR-543, hsa-miR-28-3p,
hsa-miR-7-1-3p, hsa-miR-143-3p

microRNA set: PTGES3
